Organism: Mus musculus
Source: Mouse Genome Informatics, Mammalian Phenotype annotations of single-gene genotypes

Genes whose perturbation gives this phenotype (1):
- Braf (B-Raf proto-oncogene, serine/threonine kinase): Braf<tm1Bbd>/Braf<+> PMID:21383153

Phenotype: abnormal dermal melanocyte morphology
any structural anomaly of the cells that produce pigment in the dermis
Identifier: MP:0009386
Synonyms: abnormal dermal melanocytes
Parent terms: is a abnormal melanocyte morphology; is a abnormal dermal pigmentation
